GO term: positive regulation of neurotrophin TRK receptor signaling pathway
Species: Macaca mulatta
Database: Gene Ontology annotations
Description: Any process that activates or increases the frequency, rate or extent of the neurotrophin TRK receptor signaling pathway.
Identifier: GO:0051388
Synonyms: positive regulation of nerve growth factor receptor signalling pathway; positive regulation of NGF receptor signaling pathway; positive regulation of NGF receptor signalling pathway; up regulation of nerve growth factor receptor signaling pathway; up-regulation of nerve growth factor receptor signaling pathway; upregulation of nerve growth factor receptor signaling pathway
Parent terms: is a positive regulation of signal transduction; is a regulation of neurotrophin TRK receptor signaling pathway
Regulates: positively regulates neurotrophin TRK receptor signaling pathway
Aspect: biological process
Evidence codes: IEA electronic annotation

Genes annotated directly (3):
- TMEM108 (transmembrane protein 108): involved in, IEA
- WASF1 (WASP family member 1): involved in, IEA
- CYFIP2 (cytoplasmic FMR1 interacting protein 2): involved in, IEA
